pyoderma gangrenosum
Rattus norvegicus, Alliance of Genome Resources disease annotations

An idiopathic, rapidly evolving, and severely debilitating disease occurring most commonly in association with chronic ulcerative colitis. It is characterized by the presence of boggy, purplish ulcers with undermined borders, appearing mostly on the legs. The majority of cases are in people between 40 and 60 years old. Its etiology is unknown.

Identifier: DOID:8553
Parent terms: is a pyoderma; is a chronic ulcer of skin; is a vascular skin disease
Child terms with annotated genes: PAPA syndrome (1)
Evidence codes: IEA electronic annotation

Associated genes (2):
- Mmp9 (matrix metallopeptidase 9): marker via orthology, IEA based on MMP9 (Hsa)
- Mmp2 (matrix metallopeptidase 2): marker via orthology, IEA based on MMP2 (Hsa)

Further genes annotated to more specific terms (1):
Pstpip1
